Organism: Mus musculus
Source: Gene Ontology annotations
Aspect: biological process
Evidence codes: IMP mutant phenotype

Genes annotated directly (1):
- Mesp1 (mesoderm posterior 1): involved in, IMP PMID:10393122

GO term: sinus venosus morphogenesis
The process in which the sinus venosus is generated and organized. The sinus venosus is a heart chamber attached to the atrium on the venous side of the embryonic heart.
Identifier: GO:0003236
Parent terms: is a cardiac chamber morphogenesis; part of sinus venosus development
